Organism: Caenorhabditis elegans
Source: Alliance of Genome Resources disease annotations
Evidence codes: IEA electronic annotation

Associated genes (5):
- dbl-1 (Protein dbl-1): marker via orthology, IEA based on BMP4 (Hsa)
- fln-1 (Calponin-homology (CH) domain-containing protein;FiLamiN (actin binding protein) homolog): marker via orthology, IEA based on FLNA (Hsa)
- K03B8.6 (uncharacterized protein): marker via orthology, IEA based on MMP9 (Hsa)
- let-363 (Target of rapamycin homolog): implicated via orthology, IEA based on Mtor (Rno)
- rheb-1 (GTP-binding protein Rheb homolog 1): implicated via orthology, IEA based on Rheb (Dme)

Disease: tuberous sclerosis
A hamartoma syndrome that is characterized by the growth of numerous noncancerous tumors in many parts of the body.
Identifier: DOID:13515
Synonyms: adenoma sebaceum; Bourneville's Disease; Bourneville's Syndrome; Bourneville disease; Bourneville phacomatosis; Bourneville phakomatosis
Parent terms: is a autosomal dominant disease; is a hamartoma syndrome; is a Multiple Primary Neoplasms; is a Nervous System Heredodegenerative Disorders; is a Neurocutaneous Syndromes; is a Malformations of Cortical Development, Group I; is a Hereditary Neoplastic Syndromes
